Organism: Homo sapiens
Source: Rat Genome Database disease ontology annotations
Evidence codes: EXP inferred from experiment; IAGP association of genotype and phenotype; IDA direct assay; IEP expression pattern; ISO sequence orthology

Genes annotated directly (57):
- ADA (adenosine deaminase): IEP PMID:20029210
- ADM (adrenomedullin): EXP from CTD PMID:9845272
- AGT (angiotensinogen): treatment, ISO PMID:24231511
- ANGPT1 (angiopoietin 1): ISO PMID:12768384
- ANGPT2 (angiopoietin 2): ISO PMID:12768384
- BAD (BCL2 associated agonist of cell death): treatment, ISO PMID:24378970
- BCL2 (BCL2 apoptosis regulator): treatment, ISO PMID:24378970
- BCL2L1 (BCL2 like 1): treatment, ISO PMID:24378970
- CASP3 (caspase 3): treatment, ISO PMID:29339218
- CAT (catalase): EXP from CTD PMID:1887894; ISO PMID:17895592
- CBLIF (cobalamin binding intrinsic factor): IEP PMID:26485402
- CCK (cholecystokinin): EXP from CTD PMID:10422768
- CFTR (CF transmembrane conductance regulator): treatment, ISO PMID:23596793
- COL18A1 (collagen type XVIII alpha 1 chain): ISO PMID:11353854
- EFEMP1 (EGF-like fibulin extracellular matrix protein 1): IAGP from ClinVar PMID:25741868
- EGF (epidermal growth factor): EXP from CTD PMID:9324159
- EPO (erythropoietin): EXP from CTD PMID:20723003
- F13A1 (coagulation factor XIII A chain): ISO PMID:11435721
- FAS (Fas cell surface death receptor): treatment, ISO PMID:29339218
- FASLG (Fas ligand): treatment, ISO PMID:29339218
- FGF2 (fibroblast growth factor 2): treatment, IDA PMID:9127818
- FOS (Fos proto-oncogene, AP-1 transcription factor subunit): treatment, ISO PMID:24496494; ISO PMID:37637418
- FOXO4 (forkhead box O4): ISO PMID:22735908
- GHRL (ghrelin and obestatin prepropeptide): EXP from CTD PMID:15177919
- HRH3 (histamine receptor H3): ISO PMID:15680274
- IAPP (islet amyloid polypeptide): EXP from CTD PMID:9286623
- IDUA (alpha-L-iduronidase): ISO PMID:3713687
- IL1B (interleukin 1 beta): EXP from CTD PMID:11376495
- IL23A (interleukin 23 subunit alpha): treatment, ISO PMID:23874957
- IL25 (interleukin 25): treatment, ISO PMID:26054198
- LEP (leptin): EXP from CTD PMID:10422768
- MAPK1 (mitogen-activated protein kinase 1): ISO PMID:25518106
- MAPK3 (mitogen-activated protein kinase 3): ISO PMID:25518106
- MMP13 (matrix metallopeptidase 13): ISO PMID:15375341
- MMP2 (matrix metallopeptidase 2): ISO PMID:15375341
- MMP3 (matrix metallopeptidase 3): ISO PMID:15375341
- MMP9 (matrix metallopeptidase 9): EXP from CTD PMID:17603938; ISO PMID:17603938
- MUC5AC (mucin 5AC, oligomeric mucus/gel-forming): ISO PMID:11956390 | treatment, ISO PMID:16240224
- MUC6 (mucin 6, oligomeric mucus/gel-forming (gene/pseudogene)): treatment, ISO PMID:16240224
- NOS2 (nitric oxide synthase 2): EXP from CTD PMID:12481160
- NOS3 (nitric oxide synthase 3): EXP from CTD PMID:19066340 | treatment, ISO PMID:29095895
- NRG1 (neuregulin 1): EXP from CTD PMID:16357062
- OXT (oxytocin/neurophysin I prepropeptide): ISO PMID:11764003
- OXTR (oxytocin receptor): ISO PMID:11764003
- PSMC5 (proteasome 26S subunit, ATPase 5): IAGP from ClinVar PMID:25741868
- PTGER1 (prostaglandin E receptor 1): treatment, ISO PMID:10807413
- PTGS1 (prostaglandin-endoperoxide synthase 1): EXP from CTD PMID:10594344
- PTGS2 (prostaglandin-endoperoxide synthase 2): EXP from CTD PMID:10594344; ISO PMID:17673547
- SST (somatostatin): ISO PMID:17990461
- STK11 (serine/threonine kinase 11): IAGP from ClinVar PMID:19892943
- TEK (TEK receptor tyrosine kinase): ISO PMID:12768384
- TFF1 (trefoil factor 1): ISO PMID:11350545
- TIMP1 (TIMP metallopeptidase inhibitor 1): ISO PMID:15375341
- TNF (tumor necrosis factor): EXP from CTD PMID:15138204
- TRPV1 (transient receptor potential cation channel subfamily V member 1): treatment, ISO PMID:15125461
- VEGFA (vascular endothelial growth factor A): EXP from CTD PMID:11353854
- VGF (VGF nerve growth factor inducible): EXP from CTD PMID:20805684

Disease: gastric ulcer
Ulceration of the GASTRIC MUCOSA due to contact with GASTRIC JUICE. It is often associated with HELICOBACTER PYLORI infection or consumption of nonsteroidal anti-inflammatory drugs (NSAIDS).
Identifier: DOID:10808
Synonyms: acute gastric ulcer with haemorrhage and perforation; acute gastric ulcer with hemorrhage and obstruction; acute gastric ulcer with hemorrhage and perforation; acute gastric ulcer with hemorrhage and perforation, with obstruction; acute gastric ulcer with hemorrhage and perforation, without mention of obstruction; acute gastric ulcer with hemorrhage AND with perforation but without obstruction
Parent terms: is a peptic ulcer disease
